Phenotype: abnormal mesenchymal cell proliferation involved in lung development
Species: Mus musculus
Database: Mouse Genome Informatics, Mammalian Phenotype annotations of single-gene genotypes
Description: anomaly in the ability of the differentiating lung mesenchymal cell population to undergo expansion by cell division in the developing lung
Identifier: MP:0011146
Synonyms: abnormal lung mesenchymal cell proliferation; abnormal pulmonary mesenchymal cell proliferation
Parent terms: is a abnormal cell proliferation; is a abnormal lung development
Child terms with annotated genes: increased mesenchymal cell proliferation involved in lung development (3); decreased mesenchymal cell proliferation involved in lung development (5)

Genes whose perturbation gives this phenotype (2):
- Wnt7b (WNT family member 7B): Wnt7b<tm1Eem>/Wnt7b<tm1Eem> PMID:12361974
- Fgf9 (fibroblast growth factor 9): Fgf9<tm1Dor>/Fgf9<tm1Dor> PMID:11493531

Further genes annotated to more specific terms (8):
- Adra2b (adrenergic receptor, alpha 2b)
- Pdgfra (platelet derived growth factor receptor, alpha polypeptide)
- Crh (corticotropin releasing hormone)
- Foxm1 (forkhead box M1)
- Gli2 (GLI-Kruppel family member GLI2)
- Wnt2 (WNT family member 2)
- Ccn2 (cellular communication network factor 2)
- Cilk1 (ciliogenesis associated kinase 1)
